Organism: Danio rerio
Source: Gene Ontology annotations
Aspect: molecular function
Evidence codes: IDA direct assay; IEA electronic annotation

Genes annotated directly (2):
- gaa (alpha glucosidase): enables, IDA PMID:28045567
- ganc (glucosidase alpha, neutral C): enables, IEA

Further genes annotated to more specific terms (8):
- agla (amylo-alpha-1,6-glucosidase and 4-alpha-glucanotransferase a)
- aglb (amylo-alpha-1,6-glucosidase and 4-alpha-glucanotransferase b)
- gaa2 (alpha glucosidase 2)
- ganaba (glucosidase II alpha subunit a)
- ganabb (glucosidase II alpha subunit b)
- sap130a (Sin3A associated protein 130 a)
- sap130b (Sin3A associated protein 130b)
- si (sucrase-isomaltase)

GO term: alpha-glucosidase activity
Catalysis of the hydrolysis of terminal, non-reducing alpha-linked alpha-D-glucose residue with release of alpha-D-glucose.
Identifier: GO:0090599
Parent terms: is a glucosidase activity
Child terms with annotated genes: amylo-alpha-1,6-glucosidase activity (2); glucan 1,4-alpha-glucosidase activity (7); alpha-1,4-glucosidase activity (3); glucan 1,3-alpha-glucosidase activity (2); Glc2Man9GlcNAc2 oligosaccharide glucosidase activity (2)
